GO term: ergosterol metabolic process
Species: Aspergillus nidulans FGSC A4
Database: Gene Ontology annotations
Description: The chemical reactions and pathways involving ergosterol, (22E)-ergosta-5,7,22-trien-3-beta-ol, a sterol found in ergot, yeast and moulds. It is the most important of the D provitamins and is converted to vitamin D2 on irradiation with UV light.
Identifier: GO:0008204
Synonyms: ergosterol metabolism
Parent terms: is a sterol metabolic process; is a secondary alcohol metabolic process
Child terms with annotated genes: ergosterol biosynthetic process (38)
Aspect: biological process
Evidence codes: IBA biological aspect of ancestor; IEA electronic annotation

Genes annotated directly (2):
- ANIA_09446 (pantothenate kinase): involved in, IEA
- ANIA_04208 (putative sterol o-acyltransferase (APE2)): involved in, IBA

Further genes annotated to more specific terms (38):
ANIA_08907, ANIA_04243, ANIA_07926, erg12, idi1, erg4, ANIA_04373, ANIA_06506, erg9, ANIA_09275, erg6, ANIA_06386, ANIA_11081, ANIA_00521, ANIA_00949, ANIA_01593, erg1, erg2, erg5, cprA, ANIA_08249, ANIA_06973, ANIA_02404, ANIA_01614, ANIA_05585,
ANIA_02830, mcr1, ANIA_01901, ANIA_03638, erg8, erg4A, hmg1, erg10B, erg24B, erg13, ANIA_08283, ANIA_07575, ANIA_11065
